oncogene-induced cell senescence
Danio rerio, ZFIN single-gene phenotypes, by affected structure or process

A cellular senescence process associated with the dismantling of a cell as a response to oncogenic stress, such as the activation of the Ras oncogenic family.

Identifier: GO:0090402
Synonyms: OIS
Parent terms: is a cellular senescence
Aspect: biological process

Genes whose perturbation gives this phenotype (1):
- tp53 (tumor protein p53): (decreased occurrence) tp53<zdf1/+>; gz15Tg ZDB-PUB-110713-26
